Organism: Gallus gallus
Source: Gene Ontology annotations
Aspect: molecular function
Evidence codes: IBA biological aspect of ancestor; IEA electronic annotation; ISS sequence or structural similarity

Genes annotated directly (4):
- GUCA1A: enables, ISS; IBA; IEA
- GUCA1C: enables, IBA
- GUCA1B: enables, IBA
- NCS1 (neuronal calcium sensor 1): enables, IBA

GO term: calcium sensitive guanylate cyclase activator activity
Binds to and increases the activity of guanylate cyclase in response to a change in calcium ion concentration.
Identifier: GO:0008048
Parent terms: is a guanylate cyclase activator activity
